NONMMUG020962
Mus musculus, miEAA, NPInter mature

microRNAs (16):
- mmu-miR-182-5p
- mmu-miR-369-3p
- mmu-miR-721
- mmu-miR-291a-3p
- mmu-miR-301a-3p
- mmu-miR-295-3p
- mmu-miR-217-5p
- mmu-miR-294-3p
- mmu-miR-302d-3p
- mmu-miR-6389
- mmu-miR-374c-5p
- mmu-miR-6341
- mmu-miR-6382
- mmu-miR-130b-3p
- mmu-miR-301b-3p
- mmu-miR-302b-3p
